Organism: Macaca mulatta
Source: Gene Ontology annotations
Aspect: biological process
Evidence codes: IEA electronic annotation

Genes annotated directly (2):
- NR4A3 (nuclear receptor subfamily 4 group A member 3): involved in, IEA
- KIT (KIT proto-oncogene, receptor tyrosine kinase): involved in, IEA

GO term: positive regulation of mast cell cytokine production
Any process that activates or increases the frequency, rate, or extent of mast cell cytokine production.
Identifier: GO:0032765
Synonyms: up regulation of mast cell cytokine production; up-regulation of mast cell cytokine production; upregulation of mast cell cytokine production
Parent terms: is a regulation of mast cell cytokine production; is a positive regulation of myeloid leukocyte cytokine production involved in immune response
Regulates: positively regulates mast cell cytokine production
